PMC10148642-peerj-11-15299-s002.xlsx-Table S1b-Table S1b Up-regulated DEGs In GSE135511
Homo sapiens, Enrichr library Rummagene signatures

Study: PMC10148642, GSE135511
Set type: gene sets mined from supplementary tables of open-access papers
Resource: https://rummagene.com/

Labelled up (283):
HEY2, HLA-DRB5, KIR2DL3, KIR2DL5A, BAIAP2L1, KIR3DL3, SFMBT2, DAZ4, SERPINA5, SCN10A, IFITM3, DUSP8, ZNF692, HSPA1A, CDKN1A, CT45A10, HCAR3, DAZ3, STON1-GTF2A1L, AKR1C1, HLA-DRB4, CT45A1, A4GALT, MYO1F, NQO1,
BCO1, ZBTB40, RBMS2, SUSD2, SRGAP1, TNFRSF10A, TRIM47, IGLL1, ATXN2L, NRTN, GALNT15, TNFSF10, SLC25A41, CT45A2, KIR2DL5B, MPZL1, ENG, ID3, TCAP, RHBDF2, NRM, FGF11, DNASE1L2, GNG8, GJA4,
BACE2, LCP1, MS4A14, DEPP1, PTGER3, YBX3, CCL19, DAZL, REP15, PARVG, DAZ2, IGFLR1, VSIR, ADORA2A, CT45A6, TNFRSF1A, HCAR2, INAVA, HSPB1, WWTR1, TAOK2, KIR3DP1, SLCO4A1, CT45A8, STC1,
FGF17, VRK2, TAGLN2, LILRA6, TLR5, SYT8, NIBAN1, BST2, CTAGE6, CD44, PLEKHA4, QRICH2, TENT5C, LILRA1, CHST5, TLR9, KIR2DS1, MSLN, MYBPH, COL18A1, DAZ1, H2AB2, MECOM, CRYAB, TNS1,
HSD3B7, SLC19A3, WHRN, GDPD3, MLKL, STAB1, IL18BP, E2F2, CT45A7, COL8A1, LILRB1, CEL, ZMIZ2, UBQLNL, LY96, NPC1L1, S100A3, MIA2, SERPINH1, GBP3, AKR1C2, PGAM2, PLXDC2, ZYG11A, CT45A5,
ANKHD1, HLA-DRB3, CARD14, CT45A3, C1R, HYAL1, FAM124A, SLC5A3, SLIT3, NACC2, WASH6P, SRPX2, CCDC180, ATOH8, FAM124B, GFAP, RASEF, LGI4, KIR3DL1, TPRG1, HABP2, RAPGEF3, NUPR1, KIR2DL4, STON1,
CTAGE4, AGBL5, NAPSA, ANGPT2, MIER2, TMPRSS3, KIR3DL2, MMP25, H2AB1, LILRB2, CTAGE8, ATP6V0A4, MUC1, KIF7, SMAD6, S100A4, SERPINA3, TIMP1, CT45A9, ADAMTS9, WASH2P, UCP2, POU4F1, TEX14, SBNO2,
SPP1, POLN, CCDC102A, DPP9, ATPAF2, KIR2DS5, KIR2DS3, ELK1, CAPN15, AKR1C4, LILRB5, CTAGE9, HLA-DRB1, TNFRSF10B, AKR1C3, IGLL5, SHC1, MBD2, MOV10, PLOD3, KIR2DS2, CTAGE15, IFITM2, CFB, FCGBP,
KIR2DL1, ITGA1, WASH4P, GBP2, ANKHD1-EIF4EBP3, WASHC1, CD300A, DTNA, KIR2DS4, FGFR4, LILRA3, WFIKKN1, OXTR, BAG3, CTAGE1, PGGHG, TNFRSF10C, SPATA6L, FGFRL1, MYRFL, TGM2, TCL1A, LILRA2, H2AB3, UNC13D,
SPACDR, LILRA4, IKBKE, COL4A2, GBGT1, KIR2DL2, CCNB2, DLEC1, SERINC5, PTGER1, TEAD2, RHOD, TNFRSF10D, RALGPS2, AEBP1, PLA1A, POLE, POU2F2, AQP1, TCIRG1, COL4A1, ANG, WDR47, GPR4, EFNA1,
ABCA7, TFPI, MKNK2, ITPKB, KIR2DP1, ANGPTL4, BGN, WASH3P, TNFRSF1B, LAT2, HMOX1, IRF7, ESRP2, TGM1, GBP1, STXBP2, DMWD, SRARP, TSKS, KIR3DS1, TMBIM1, CHST6, AKAP8L, STEAP3, SELENOP,
SYTL4, SCIN, PYGO2, CXCL10, HGFAC, DEPDC1B, MTFR2, LMOD1
